# regulation of hormone secretion (GO:0046883)

Organism: Homo sapiens
Source: miEAA, GO Annotations indirect mature

microRNAs (5):
hsa-miR-196a-5p, hsa-miR-221-3p, hsa-miR-26b-5p, hsa-miR-30a-5p, hsa-miR-335-5p
